Set: cellular modified amino acid catabolic process (GO:0042219)
Species: Drosophila melanogaster
Database: FlyEnrichr library GO Biological Process GeneRIF
Set type: genes linked to the term through PubMed papers that mention both

Genes (9):
192347 E2f1 fra sd shg Sirt4 Tg vg Ykt6
